# Breast MCF-7 BTO:0000093 MFM R1-2

Organism: Homo sapiens
Source: Enrichr library ProteomicsDB 2020
Set type: proteins with high abundance in a cell line or tissue by mass spectrometry
Resource: https://www.proteomicsdb.org/

Genes (404):
ABCA13, ABCC5, ACOT7, ACOT8, ACP1, ACTB, ACY3, ADAT1, ADCK1, ADISSP, ADK, AHCY, AHDC1, AIG1, AIMP1, AIMP2, AIP, AKAP10, AKT1S1, ALDH3A2, ALDH4A1, ANKRD46, ANXA11, AP3M1, AP3S1,
AP5M1, APOA1, APOC3, APOD, ARF1, ARF6, ARFGEF3, ARHGAP39, ARL3, ARMC5, ARPC4, ARRDC1, ASS1, ATIC, ATP6AP1, BARD1, BCAS1, BCOR, BLK, BLTP2, BLVRB, BUB3, C2orf76, C4orf36, C9orf40,
CASKIN2, CASP14, CASZ1, CBFA2T2, CDC42EP1, CDIPT, CERS2, CHN1, CLN3, CLNS1A, CMBL, COMTD1, COPE, CORO1B, CPNE1, CRABP2, CRADD, CRAT, CROT, CRTC1, CRTC2, CSDE1, CSNK2B, CSPP1, CSTB,
CTPS2, DBI, DCAF5, DCAF8, DCTPP1, DDHD2, DDT, DDX6, DHRS7B, DHX33, DLG1, DLG5, DNAH10, DNPEP, DOP1B, DSG1, DTYMK, DYNC1LI1, DYNLT1, EBP, EEF1A2, EEF1B2, EEF1D, EIF2S3, EIF3F,
EIF6, ELAPOR1, ELOC, EPC1, EPN2, EPPK1, ERCC1, ERF, ERLIN2, ESPN, EVI5, FAAP100, FAHD2A, FBLN1, FBP1, FBP2, FBXO11, FBXO30, FBXW9, FCER1G, FKBP3, FLG2, FOXA1, FOXP1, GALNT3,
GALNT6, GAN, GDI2, GET3, GFM1, GLB1, GLRX2, GNPDA1, GNPNAT1, GPD1L, GSTM3, GSTZ1, GTF2IRD1, GYG1, HEBP2, HGD, HID1, HIKESHI, HPRT1, HRNR, HSD17B10, HSD17B4, HSP90AB4P, HSPB1, HSPB8,
HTT, IFT140, IFT27, IMPDH1, IMPDH2, IPO13, ISOC1, ITFG1, ITGB8, ITIH2, KARS1, KDM4A, KLHDC2, KRT9, LARP6, LATS1, LDB1, LMTK2, LPIN3, LSM3, LUM, LXN, LYST, MAGED1, MAL2,
MAN2A1, MANSC1, MAP2K3, MAPK7, MAPKAP1, MARF1, MB, MCTS1, ME1, MED9, MGST2, MOB1A, MOCS3, MPP7, MRPL12, MRPL4, MRPL57, MSRB2, MTHFD1, MUC1, MVK, MYG1, MYO10, NAA25, NAA50,
NANS, NAP1L1, NAXE, NCOA4, NCOA6, NDEL1, NDUFA8, NDUFB9, NEDD4, NHERF2, NHSL3, NIPSNAP1, NMD3, NQO1, NR2C2AP, NRAS, ODR4, ORMDL3, OSTC, PABPC1, PACSIN1, PADI2, PAFAH1B3, PAIP1, PAM,
PAN2, PARP16, PATJ, PBLD, PCMT1, PDCD2, PDCD6, PDPK1, PEBP1, PFN2, PGLS, PGP, PHACTR2, PHF12, PHF21A, PI4KB, PIGQ, PIR, PLXNA2, POFUT4, POLI, POMP, PPDPF, PPIP5K1, PPP1CB,
PPT1, PRDM15, PRDX2, PRDX4, PRDX6, PRKCI, PRMT6, PRPS2, PRRC1, PRSS3, PSMA3, PSMA5, PSMB1, PSMB2, PSMB3, PSMB4, PSMB5, PSMC5, PSMC6, PSMD11, PSMD4, PSMF1, PTGES3, PTPA, PZP,
QRSL1, RAB11FIP1, RAB14, RAB17, RAB25, RAB3A, RAC1, RBL1, RBSN, REST, RGL2, RHOC, RNF139, RNF214, RPL11, RPL12, RPL14, RPL22, RPL23, RPL27A, RPLP0, RPP30, RPS16, RPS24, RPS3,
RPS6KB1, RPS6KB2, RPS8, RPSA, RTN3, RTN4IP1, S100P, SDSL, SEC23A, SENP6, SENP8, SERPINA7, SERPINB7, SERPINC1, SERPIND1, SERPINF2, SEZ6L2, SH2B1, SH3GLB2, SHROOM2, SIK2, SIL1, SLC25A24, SLC31A1, SLC35E1,
SNCG, SNX14, SORBS3, SPA17, SQLE, SREBF2, SRM, SRPRB, SRXN1, STARD13, STUB1, SUB1, SYNE1, TARS1, TATDN1, TATDN3, TAX1BP3, TBC1D25, TBL1X, TBX3, TCHH, TGFBR1, TIMM22, TJP3, TMCC1,
TMED7, TMEM132A, TMEM181, TMEM65, TMPPE, TNK1, TNRC6C, TOM1L1, TP53, TPCN1, TPD52L1, TPD52L2, TRERF1, TRIM14, TRIM3, TRIM33, TRIP13, TRPS1, TRPT1, TSEN34, TSKU, TSLIG3C, TSPYL2, TTC21B, TTPAL,
TUBAL3, U2AF2, UBA1, UBE2T, UBE2V1, UBQLN1, UBQLN2, UBQLN4, UCHL3, UCK2, UFM1, UGDH, UPF1, UQCRC2, URM1, USP32, USP38, USP40, VARS1, VDAC2, VPS26A, WDR45B, WWC3, WWOX, YIPF6,
ZBTB2, ZFP91, ZNF48, ZNRF1
